# Naive T(Th0) cell, Liver, Hepatocellular Cancer

Organism: Homo sapiens
Source: CellMarker 2.0
Tissue: Liver
Condition: Hepatocellular Cancer

Marker genes (2):
- CCR7 (C-C motif chemokine receptor 7): experiment (PMID 33431375)
- CD45RA: experiment (PMID 32002283, 33431375)

Cell Ontology: CL:0000898
Papers: A classification based on tumor budding and immune score for patients with hepatocellular carcinoma. Oncoimmunology 2020 (PMID 32002283) | A Machine Learning Approach Yields a Multiparameter Prognostic Marker in Liver Cancer. Cancer immunology research 2021 (PMID 33431375)
